# flavin adenine dinucleotide binding

Organism: Xenopus tropicalis
Source: Gene Ontology annotations
Aspect: molecular function
Evidence codes: IBA biological aspect of ancestor; IEA electronic annotation

Binding to FAD, flavin-adenine dinucleotide, the coenzyme or the prosthetic group of various flavoprotein oxidoreductase enzymes, in either the oxidized form, FAD, or the reduced form, FADH2.

Genes annotated directly: enables, IEA (42):
- acad10 (acyl-CoA dehydrogenase family member 10)
- acad11 (acyl-CoA dehydrogenase family member 11)
- acad8 (acyl-CoA dehydrogenase family member 8)
- acad9 (acyl-CoA dehydrogenase family member 9)
- acadm (acyl-CoA dehydrogenase medium chain)
- acads (acyl-CoA dehydrogenase short chain)
- acadsb (acyl-CoA dehydrogenase short/branched chain)
- acadvl (acyl-CoA dehydrogenase very long chain)
- agps (alkylglycerone phosphate synthase)
- aox1 (aldehyde oxidase 1)
- aox2 (aldehyde oxidase 2)
- aox3 (aldehyde oxidase 3)
- chdh (choline dehydrogenase)
- coq6 (coenzyme Q6 monooxygenase)
- d2hgdh (D-2-hydroxyglutarate dehydrogenase)
- dhcr24 (24-dehydrocholesterol reductase)
- dus1l (dihydrouridine synthase 1-like)
- dus2 (dihydrouridine synthase 2)
- dus3l (dihydrouridine synthase 3-like)
- dus4l (dihydrouridine synthase 4-like)
- fmo1 (flavin containing monooxygenase 1)
- fmo2 (flavin containing dimethylaniline monooxygenase 2)
- fmo3 (flavin containing dimethylaniline monoxygenase 3)
- fmo4l (flavin-containing monooxygenase FMO GS-OX-like 4 like)
- fmo5 (flavin containing dimethylaniline monoxygenase 5 gene 1)
- fmo5.2 (flavin containing dimethylaniline monoxygenase 5 gene 2)
- ivd (isovaleryl-CoA dehydrogenase)
- kdm1b (lysine (K)-specific demethylase 1B)
- kmo (kynurenine 3-monooxygenase (kynurenine 3-hydroxylase))
- LOC100489107 (dimethylaniline monooxygenase [N-oxide-forming] 5)
- LOC100489254 (dimethylaniline monooxygenase [N-oxide-forming] 5)
- LOC100489408 (dimethylaniline monooxygenase [N-oxide-forming] 2)
- LOC100492603 (dimethylaniline monooxygenase [N-oxide-forming] 2-like)
- LOC101733882 (L-gulonolactone oxidase)
- MGC89174 (MGC89174 protein)
- mto1 (mitochondrial tRNA translation optimization 1)
- nos1 (nitric oxide synthase 1)
- nos2 (nitric oxide synthase 2)
- nos3 (nitric oxide synthase 3)
- pipox (pipecolic acid oxidase)
- sqle (squalene epoxidase)
- xdh (xanthine dehydrogenase)

Genes annotated directly: enables, IEA; IBA (16):
- acadl (acyl-CoA dehydrogenase long chain)
- acox1 (acyl-CoA oxidase 1, palmitoyl)
- acox2 (acyl-CoA oxidase 2, branched chain)
- dld (dihydrolipoamide dehydrogenase)
- etfa (electron transfer flavoprotein subunit alpha)
- gcdh (glutaryl-CoA dehydrogenase)
- gsr (glutathione reductase)
- kdm1a (lysine (K)-specific demethylase 1A)
- ldhd (lactate dehydrogenase D)
- MGC147631 (acyl-CoA dehydrogenase (3J649))
- ndor1 (NADPH dependent diflavin oxidoreductase 1)
- por (P450 (cytochrome) oxidoreductase)
- sdha (succinate dehydrogenase complex subunit A, flavoprotein (Fp))
- txnrd1 (thioredoxin reductase 1)
- txnrd2 (thioredoxin reductase 2)
- txnrd3 (thioredoxin reductase 3)

Genes annotated directly: enables, IBA (6):
- acox3 (acyl-CoA oxidase 3, pristanoyl)
- acoxl (acyl-CoA oxidase like)
- aifm2 (AIF family member 2)
- foxred2 (FAD-dependent oxidoreductase domain containing 2)
- gfer (growth factor, augmenter of liver regeneration)
- hacl2 (2-hydroxyacyl-CoA lyase 2)

Further genes annotated to more specific terms (23):
- tex47 (testis expressed 47)
- prodh2 (proline dehydrogenase (oxidase) 2)
- cry2 (cryptochrome circadian regulator 2)
- cry-dash (cryptochrome DASH)
- sqor (sulfide quinone oxidoreductase)
- XB5887600 (provisional ortholog of cryptochrome circadian regulator 1)
- mthfr (methylenetetrahydrofolate reductase (NAD(P)H))
- ero1a (endoplasmic reticulum oxidoreductase alpha)
- ddo (D-aspartate oxidase)
- cry1 (cryptochrome circadian regulator 1)
- cyb5r1 (cytochrome b5 reductase 1)
- dao (D-amino-acid oxidase)
- cyb5r3 (cytochrome b5 reductase 3)
- mical2 (microtubule associated monooxygenase, calponin and LIM domain containing 2)
- prodh (proline dehydrogenase (oxidase) 1)
- mical3 (microtubule associated monooxygenase, calponin and LIM domain containing 3)
- cyb5r2 (cytochrome b5 reductase 2)
- mmachc (metabolism of cobalamin associated C)
- LOC100144974
- aifm1 (apoptosis inducing factor, mitochondria associated 1)
- ero1b (endoplasmic reticulum oxidoreductase beta)
- cry4 (cryptochrome 4)
- LOC100497111 (testis-expressed protein 47)

Identifier: GO:0050660
Synonyms: FAD or FADH2 binding; flavine-adenine dinucleotide binding
Parent terms: is a nucleotide binding; is a anion binding
Child terms with annotated genes: FAD binding (38)
